L-histidine import across plasma membrane (GO:1903810)
Homo sapiens, miEAA, GO Annotations indirect mature

microRNAs (77):
hsa-miR-6739-3p hsa-miR-4498 hsa-miR-4675 hsa-miR-6876-5p hsa-miR-124-3p hsa-miR-3148 hsa-miR-181c-5p hsa-miR-3620-5p hsa-miR-181b-5p hsa-miR-3158-5p hsa-miR-4283 hsa-miR-4435 hsa-miR-4756-3p hsa-miR-328-3p hsa-miR-375-3p hsa-miR-541-3p hsa-miR-4476 hsa-miR-762 hsa-miR-16-5p hsa-miR-657 hsa-miR-1251-3p hsa-miR-652-3p hsa-miR-5680 hsa-miR-3919 hsa-miR-6756-5p
hsa-miR-6766-5p hsa-miR-181a-5p hsa-miR-4741 hsa-miR-2467-3p hsa-miR-4689 hsa-miR-551b-5p hsa-miR-3194-5p hsa-miR-92a-3p hsa-miR-155-5p hsa-miR-4492 hsa-miR-5693 hsa-miR-671-5p hsa-miR-24-3p hsa-miR-3978 hsa-miR-4694-3p hsa-miR-4784 hsa-miR-7852-3p hsa-miR-5001-5p hsa-miR-3668 hsa-miR-185-3p hsa-miR-1205 hsa-miR-4802-3p hsa-miR-4489 hsa-miR-92b-3p hsa-miR-26b-5p
hsa-miR-5589-3p hsa-miR-4537 hsa-miR-3677-5p hsa-miR-4656 hsa-miR-4731-5p hsa-miR-6829-5p hsa-miR-3916 hsa-miR-181d-5p hsa-miR-4786-3p hsa-miR-6079 hsa-miR-651-3p hsa-miR-6804-5p hsa-miR-4717-3p hsa-miR-3688-3p hsa-miR-3678-3p hsa-miR-6858-5p hsa-miR-122-5p hsa-miR-654-5p hsa-miR-3665 hsa-miR-26a-5p hsa-miR-125b-5p hsa-miR-1587 hsa-miR-1260b hsa-miR-6828-5p hsa-miR-3150b-3p
hsa-miR-32-5p hsa-miR-191-5p
